microRNA set: presynapse assembly (GO:0099054)
Species: Rattus norvegicus
Database: miEAA, GO Annotations indirect mature

microRNAs (1):
- rno-miR-21-3p
